cell proliferation involved in metanephros development (GO:0072203)
Mus musculus, miEAA, GO Annotations indirect mature

microRNAs (5):
- mmu-miR-181a-5p
- mmu-miR-190a-5p
- mmu-miR-425-5p
- mmu-miR-758-3p
- mmu-miR-9-5p
